# cranial nerve palsy

Organism: Homo sapiens
Source: Rat Genome Database disease ontology annotations
Evidence codes: IAGP association of genotype and phenotype

A cranial nerve disease that is characterized by complete or partial weakness or paralysis of the areas served by the affected nerve.

Genes annotated directly (1):
- SREBF2 (sterol regulatory element binding transcription factor 2): IAGP from ClinVar

Further genes annotated to more specific terms (3):
- KDM6A (lysine demethylase 6A)
- RLIM (ring finger protein, LIM domain interacting)
- KMT2A (lysine methyltransferase 2A)

Identifier: DOID:3817
Synonyms: cranial nerve palsies; cranial nerve paralysis
Parent terms: is a cranial nerve disease
Child terms with annotated genes: abducens nerve palsy (1); fourth cranial nerve palsy (2)
